Organism: Mus musculus
Source: miEAA, NPInter mature

microRNAs (11):
- mmu-miR-1933-3p
- mmu-miR-30a-3p
- mmu-miR-30b-3p
- mmu-miR-30c-2-3p
- mmu-miR-30d-5p
- mmu-miR-30e-3p
- mmu-miR-384-3p
- mmu-miR-543-3p
- mmu-miR-759
- mmu-miR-871-5p
- mmu-miR-877-3p

microRNA set: Adam9
